UGP2 (Homo sapiens): relations recorded in curated interaction databases

UGP2 interacts with ABCA1 (BioGRID/HPRD) [PMID 12054535]; AGPAT1 (BioGRID) [PMID 33961781]; ALDH16A1 (BioGRID) [PMID 26344197]; APEX1 (BioGRID) [PMID 28986522]; APP (IntAct/BioGRID) [PMID 25959826]; ARIH2 (IntAct/BioGRID/HPRD) [PMID 16189514, 25416956, 32296183]; BAP1 (BioGRID) [PMID 35446349]; BUB1B (BioGRID) [PMID 22863883]; C18orf21 (BioGRID) [PMID 33961781]; CARM1 (BioGRID) [PMID 22863883]; CBS (IntAct/BioGRID) [PMID 21988832]; CC2D1B (BioGRID) [PMID 22863883]; CCNF (BioGRID) [PMID 36114006]; CCR1 (BioGRID) [PMID 33961781]; CDK2 (BioGRID) [PMID 21319273]; CHAF1B (BioGRID) [PMID 33961781]; CSAG2 (IntAct) [PMID 32761762]; CSAG3 (IntAct) [PMID 32761762]; CSDE1 (BioGRID) [PMID 22863883]; CUL1 (BioGRID) [PMID 22863883]; DCAF15 (IntAct/BioGRID) [PMID 26186194, 28514442]; DNPEP (BioGRID) [PMID 22939629]; ECI1 (BioGRID) [PMID 35831314]; ESD (BioGRID) [PMID 35831314]; EZH2 (BioGRID) [PMID 36517590].
UGP2 interacts with FAF1 (BioGRID) [PMID 22863883]; FARSB (BioGRID) [PMID 22863883]; FSCN1 (BioGRID) [PMID 31298480]; GART (BioGRID) [PMID 22863883]; GCK (BioGRID) [PMID 26344197]; GK2 (BioGRID) [PMID 26344197]; GLRX3 (IntAct/BioGRID) [PMID 25416956]; GPSM1 (IntAct/BioGRID) [PMID 26186194, 28514442, 33961781]; GRB2 (IntAct) [PMID 17474147]; GTF2E2 (IntAct/BioGRID) [PMID 28514442]; HDAC7 (IntAct/BioGRID) [PMID 26186194, 28514442]; HIRIP3 (BioGRID) [PMID 22863883]; HNRNPH1 (BioGRID) [PMID 26760575]; HSPA1A (BioGRID) [PMID 32687490]; HSPA1B (BioGRID) [PMID 32687490]; HSPA7 (BioGRID) [PMID 32687490]; HSPE1 (BioGRID) [PMID 26344197]; HSPH1 (BioGRID) [PMID 22863883]; ILK (BioGRID) [PMID 22863883]; ISG15 (BioGRID) [PMID 22939629]; KHK (BioGRID) [PMID 26344197]; KLF11 (IntAct) [PMID 32814053]; L1TD1 (IntAct) [PMID 25702638]; LYN (BioGRID) [PMID 23503679]; MAPT (IntAct) [PMID 35063084].
UGP2 interacts with MCM2 (BioGRID) [PMID 25963833]; MROH2B (BioGRID) [PMID 22939629]; MYO10 (BioGRID) [PMID 36861887]; NTRK1 (BioGRID) [PMID 25921289]; NUDC (BioGRID) [PMID 22863883]; NUSAP1 (BioGRID) [PMID 22863883]; PACSIN2 (BioGRID) [PMID 22863883]; PAICS (BioGRID) [PMID 26344197]; PAPOLA (BioGRID) [PMID 22863883]; PARVA (BioGRID) [PMID 22863883]; PCBP1 (IntAct/BioGRID/HPRD) [PMID 16713569]; PITPNB (BioGRID) [PMID 35831314]; PLEKHA4 (BioGRID) [PMID 31091453]; PLEKHF2 (IntAct/BioGRID) [PMID 32296183]; PLOD2 (BioGRID) [PMID 22863883]; PPM1G (BioGRID) [PMID 22863883]; PPP2R5C (BioGRID) [PMID 22863883]; PRKN (BioGRID) [PMID 35256949, 35509820]; PTPN12 (BioGRID) [PMID 22863883]; PUF60 (IntAct/BioGRID) [PMID 17353931, 22863883]; RANBP3 (BioGRID) [PMID 22863883]; RO60 (BioGRID) [PMID 22863883]; S100A6 (BioGRID) [PMID 33961781]; SET (BioGRID) [PMID 22863883]; SNX24 (IntAct/BioGRID) [PMID 26186194, 28514442, 33961781].
UGP2 interacts with SOX2 (BioGRID) [PMID 34732716]; SSUH2 (BioGRID) [PMID 33961781]; SUN2 (IntAct/BioGRID) [PMID 28514442]; TARS1 (BioGRID) [PMID 22863883]; TRAF3 (BioGRID) [PMID 34745083]; TRIM67 (BioGRID) [PMID 36215168]; TTN (IntAct/BioGRID) [PMID 23414517]; UBC (BioGRID) [PMID 27182664]; UNK (BioGRID) [PMID 25737280]; USP15 (BioGRID) [PMID 22863883]; VASN (BioGRID) [PMID 22863883]; VCP (BioGRID) [PMID 35562734]; ZRANB1 (BioGRID) [PMID 35944360]; ZYX (BioGRID) [PMID 22863883].